Structure: tail ganglion
Species: Caenorhabditis elegans
Database: Alliance of Genome Resources curated wild-type expression
Description: ganglion in the tail region (posterior to rectum).
Identifier: WBbt:0006977
Parent terms: is a ganglion; part of tail
Child terms with annotated genes: dorso-rectal ganglion (137); lumbar ganglion (510); tail neuron (1501)
Further genes annotated only to more specific terms: 1509

Genes expressed here (22):
- sam-10 (Single-stranded DNA-binding protein homolog sam-10): (Nematoda Life Stage, in situ reporter) PMID:21115607
- arrd-17 (Arrestin domain-containing protein 17): (Nematoda Life Stage, in situ reporter) PMID:22300764
- mbl-1 (Muscleblind-like protein): (Nematoda Life Stage, expression assay) PMID:38134228
- pghm-1 (putative peptidylglycine alpha-hydroxylating monooxygenase 1): (Nematoda Life Stage, in situ reporter) PMID:29487130
- seb-3 (G_PROTEIN_RECEP_F2_4 domain-containing protein): (Nematoda Life Stage, in situ reporter) PMID:22853648
- nhr-12 (Nuclear hormone receptor family member nhr-12;Nuclear receptor): (L2 larva Ce, in situ reporter) PMID:22901814
- shn-1 (Protein shank): (Nematoda Life Stage, immunohistochemistry) PMID:15013747
- pgal-1 (putative peptidyl-alpha-hydroxyglycine alpha-amidating lyase pgal-1): (Nematoda Life Stage, in situ reporter) PMID:29487130
- pmk-2 (Mitogen-activated protein kinase pmk-2;mitogen-activated protein kinase): (Nematoda Life Stage, in situ reporter) PMID:25671546
- nnt-1 (NAD(P) transhydrogenase, mitochondrial): (Nematoda Life Stage, in situ reporter) PMID:12223207
- pamn-1 (putative peptidylglycine alpha-hydroxylating monooxygenase): (Nematoda Life Stage, in situ reporter) PMID:29487130
- plr-1 (putative E3 ubiquitin-protein ligase plr-1): (Nematoda Life Stage, in situ reporter) PMID:25448694
- nmgp-1 (Neuronal Membrane GlycoProtein): (adult hermaphrodite Ce, in situ reporter) PMID:34816431
- drn-1 (GTP-binding protein drn-1): (Nematoda Life Stage, in situ reporter) PMID:22897658
- spas-1 (Spastin homolog): (L4 larva Ce, in situ reporter) PMID:32550364
- pkc-2 (Protein kinase C;Protein kinase C-like 2): (Nematoda Life Stage, northern) PMID:9045693
- ric-19 (Resistance to inhibitors of cholinesterase protein 19): (Nematoda Life Stage, in situ reporter) PMID:11029035
- kcnl-2 (Calmodulin-binding domain-containing protein): (Nematoda Life Stage, in situ reporter) PMID:24040423
- gei-8 (Nuclear receptor corepressor 1): (Nematoda Life Stage, in situ reporter) PMID:23484030
- kal-1 (WAP-type 'four-disulfide core): (Nematoda Life Stage, in situ reporter) PMID:11874923
- rimb-1 (Variant SH3 domain protein): (Nematoda Life Stage, in situ reporter) PMID:31530643
- unc-53 (Adapter protein unc-53;Calponin-homology (CH) domain-containing protein): (Nematoda Life Stage, in situ reporter) PMID:12091307
